C1orf204
Homo sapiens, miEAA, NPInter mature

microRNAs (3):
- hsa-miR-1228-3p
- hsa-miR-2116-3p
- hsa-miR-642a-5p
